# Temocapril Action Pathway

Organism: Mus musculus
Source: PathWhiz, Enrichment Map gene sets
Note: members projected from human orthologs

Genes (2):
Agt, Ace

Identifier: PW000710
